# Adams-Oliver syndrome 4

Organism: Rattus norvegicus
Source: Rat Genome Database disease ontology annotations
Evidence codes: ISO sequence orthology

An Adams-Oliver syndrome that is characterized by aplasia cutis congenita and terminal transverse limb defects. Additional abnormalities may be present in other organs, e.g., heart, brain, and/or eyes and that has material basis in homozygous mutation in the EOGT gene on chromosome 3p14.1.

Genes annotated directly (1):
- Eogt (EGF domain specific O-linked N-acetylglucosamine transferase): ISO from OMIM; ISO from ClinVar PMID:16199547

Identifier: DOID:0061346
Synonyms: AOS4; EOGT-related condition
Parent terms: is a autosomal recessive disease; is a Adams-Oliver syndrome
